Gene set: map3k14
Species: Homo sapiens
Database: Harmonizome dataset GeneRIF Biological Term Annotations
Description: mitogen-activated protein kinase kinase kinase 14. This gene encodes mitogen-activated protein kinase kinase kinase 14, which is a serine/threonine protein-kinase. This kinase binds to TRAF2 and stimulates NF-kappaB activity. It shares sequence similarity with several other MAPKK kinases. It participates in an NF-kappaB-inducing signalling cascade common to receptors of the tumour-necrosis/nerve-growth factor (TNF/NGF) family and to the interleukin-1 type-I receptor. [provided by RefSeq, Jul 2008] (NCBI Entrez Gene Database, 9020)
Set type: biological term
Association: gene-biological term associations from literature-supported statements describing functions of genes
Measurement: association by literature curation

Genes (3):
- MAP3K14 (mitogen-activated protein kinase kinase kinase 14)
- TRAF3 (TNF receptor associated factor 3)
- NFKB1 (nuclear factor kappa B subunit 1)
